Gene set: vasculogenesis (GO:0001570)
Species: Danio rerio
Database: FishEnrichr library GO Biological Process 2018
Set type: genes annotated to a Gene Ontology biological process

Genes (49):
hey2, hoxd4a, nrp1a, flt4, tal1, egfl7, sox7, birc5b, colec12, plcg1, fkrp, fli1rs, aplnrb, krit1, flt1, mb, ackr3b, fktn, cald1b, tbx16, adgra2, tbx20, fbn3, wdr43, vegfaa,
ptgs1, sema3aa, npas4l, sulf1, aplnra, aggf1, nrp2a, smo, cxcl8a, ccm2, apela, trpc1, kdrl, ell, birc5a, etsrp, ndst1b, rps29, mib1, nrp2b, cxcr4a, cxcl12b, nrp1b, sox18
